Organism: Homo sapiens
Source: Harmonizome dataset GO Biological Process Annotations 2023
Set type: biological process
Association: gene-biological process associations from curated gene annotations
Measurement: association by literature curation

Genes (11):
- FBXO7 (F-box protein 7)
- PARK7 (Parkinsonism associated deglycase)
- SLC25A5 (solute carrier family 25 member 5)
- SLC25A4 (solute carrier family 25 member 4)
- VPS13D (vacuolar protein sorting 13 homolog D)
- CAMKK2 (calcium/calmodulin dependent protein kinase kinase 2)
- PRKN (parkin RBR E3 ubiquitin protein ligase)
- HTT (huntingtin)
- AMBRA1 (autophagy and beclin 1 regulator 1)
- GDF1 (growth differentiation factor 1)
- IRGM (immunity related GTPase M)

Set: positive regulation of autophagy of mitochondrion
Any process that activates or increases the frequency, rate or extent of mitochondrion degradation. (Gene Ontology, GO_1903599)
Link: http://amigo.geneontology.org/amigo/term/GO_1903599
